Set: PMC7934848-jciinsight-6-143474-s165.xlsx-PDGFRA Vs WT s-SILAC-Unnamed 48 PDGFRA
Species: Homo sapiens
Database: Enrichr library Rummagene kinases
Study: PMC7934848
Set type: gene sets mined from supplementary tables of open-access papers
Resource: https://rummagene.com/

Genes (183):
STK26, PTK2B, STRADA, EPHA4, SYK, CSNK2A1, TGFBR2, AURKA, ILK, RPS6KA3, TAOK1, STK11, MAPK10, CSNK1A1, EPHB4, CSNK1G1, TPTEP2-CSNK1E, PRKDC, EPHB1, LIMK1, PDPK2P, CSNK1G3, CSNK1D, CDK9, STK33,
CAMK4, EPHA7, TBK1, STK24, PKN1, OXSR1, EPHB3, RIPK1, AXL, MAP3K2, STK35, CHEK1, MAP4K5, PRKCB, FGFR1, TAOK2, GAK, SRC, PRKACB, CSNK1E, MERTK, SLK, STK38, SIK2, CDK12,
MAP4K4, PIP4K2C, TEC, MARK2, PAK4, CDK2, CDK5, STK38L, EIF2AK1, PIP4K2A, ROCK2, MINK1, ABL2, MAP4K1, EPHA3, YES1, PRKG1, PIK3C3, PRKAA1, PTK6, MET, FRK, CAMK2D, STK16, DYRK1A,
CAMK2G, FER, MAPK8, CDK1, CDK16, DDR1, GSK3B, NEK1, CDK4, MAP2K3, IKBKB, RPS6KA1, PRKD3, FYN, BRAF, MAP3K4, PRKD2, PRKD1, FES, CHEK2, INSR, RPS6KA5, CSNK2A2, PRKCE, JAK1,
TGFBR1, MAP4K3, PKMYT1, EGFR, AKT1, ACVR1, PTK2, CDK6, CDK18, RIOK2, TLK2, WEE1, PRKAA2, MAP2K6, PIP4K2B, CDC42BPB, MAPK1, MST1R, LCK, ABL1, TP53RK, CSNK2A3, CDK7, CDK14, MAPK14,
ACVR2A, MTOR, CLK2, MAP2K2, ROCK1, AKT3, MAP3K11, TRIM28, BMPR2, PIKFYVE, PRKCQ, AAK1, BMP2K, RIPK2, MYLK, MARK3, GSK3A, NEK3, CSK, SRPK2, TNK2, IGF1R, ACVR1B, NEK9, PKN2,
DDR2, PDPK1, RPS6KA4, MAP2K1, EIF2AK4, SRPK1, PRKACA, RPS6KB1, STK3, AKT2, PRKCD, CDK17, STK10, MAPK3, EPHB2, EIF2AK2, EPHA2, MAP2K4, SIK3, STK4, TBXT, MAPK9, IRAK4, ULK3, TAOK3,
MAP3K20, PRKCA, TNIK, MAP3K3, LYN, CAMKK2, CDK13, DAPK3
